Organism: Homo sapiens
Source: Enrichr library Rummagene signatures
Set type: gene sets mined from supplementary tables of open-access papers
Resource: https://rummagene.com/

Labelled down (32):
BUD23, MECP2, MED10, MED25, NFKBIL1, NFXL1, PRDM16, RBM14, RBM14-RBM4, RNF40, SMARCB1, SMO, SNAPC5, SORBS3, SPRED2, STAT1, TAF15, TCF3, TICAM1, TNFRSF1B, TNIP2, TOP1, TRADD, TRIM24, TRIM38,
TRIM62, TRIM8, VTN, YAP1, ZBTB16, ZBTB3, ZNF205

Gene list: PMC6547541-13059 2019 1713 MOESM2 ESM.xlsx-PageRank DN-Unnamed 85
Study: PMC6547541
